Organism: Homo sapiens
Source: Harmonizome dataset CTD Gene-Disease Associations
Set type: disease
Association: gene-disease associations by manual literature curation
Measurement: association by literature curation

Genes (20):
- ALDH5A1 (aldehyde dehydrogenase 5 family member A1)
- THAP1 (THAP domain containing 1)
- TOR1A (torsin family 1 member A)
- GNAL (G protein subunit alpha L)
- GLRA1 (glycine receptor alpha 1)
- PRKRA (protein activator of interferon induced protein kinase EIF2AK2)
- SLC22A2 (solute carrier family 22 member 2)
- PRL (prolactin)
- HTR2C (5-hydroxytryptamine receptor 2C)
- KCNH2 (potassium voltage-gated channel subfamily H member 2)
- HTR2A (5-hydroxytryptamine receptor 2A)
- DRD2 (dopamine receptor D2)
- DRD1 (dopamine receptor D1)
- CYP2D6 (cytochrome P450 family 2 subfamily D member 6 (gene/pseudogene))
- GAD1 (glutamate decarboxylase 1)
- SC5D (sterol-C5-desaturase)
- HMGCS1 (3-hydroxy-3-methylglutaryl-CoA synthase 1)
- CYP3A4 (cytochrome P450 family 3 subfamily A member 4)
- CAMK2A (calcium/calmodulin dependent protein kinase II alpha)
- CAT (catalase)

Set: Dystonic Disorders
Link: http://ctdbase.org/detail.go?type=disease&acc=MESH:D020821
